Organism: Danio rerio
Source: Gene Ontology annotations
Aspect: biological process
Evidence codes: IBA biological aspect of ancestor; ISS sequence or structural similarity

Genes annotated directly (1):
- jmy (junction mediating and regulatory protein, p53 cofactor): involved in, ISS; IBA

GO term: 'de novo' actin filament nucleation
The actin nucleation process in which actin monomers combine in the absence of any existing actin filaments; elongation of the actin oligomer formed by nucleation leads to the formation of an unbranched filament.
Identifier: GO:0070060
Parent terms: is a actin nucleation
